# GOCC_SPERM_HEAD

Organism: Mus musculus
Source: MSigDB 2026.2.Mm, GO cellular component

sperm head

Members (47):
Ccdc38, Hsp90ab1, Aldoa, Adam1b, Eppin, Plcz1, Wbp2nl, Pcdh11x, Tacr1, Pmfbp1, Adam39, Adam6b, Adam3, Adam1a, Garin5b, Adam26b, Adam26a, Opn4, Adam24, Semg1, Scaper, Tacr2, Adam25, Cylc1, Capzb,
Cst11, Gabrb3, Actl9, Capza3, Garin4, Adam34l, Adam6a, Garin2, Dnajb1, Garin5a, Adam29, Ddx6, Adam30, Arpc2, Adam21, Garin3, Adam4, Fsip1, Park7, Actr3, Adam20, Rho

Exact source: GO:0061827
